NHSL2
Homo sapiens, miEAA, miRTarBase mature

microRNAs (40):
- hsa-miR-548ax
- hsa-miR-519a-3p
- hsa-miR-183-5p
- hsa-miR-129-2-3p
- hsa-miR-562
- hsa-miR-1245b-3p
- hsa-miR-372-3p
- hsa-miR-574-5p
- hsa-miR-6502-5p
- hsa-miR-517-5p
- hsa-miR-520c-3p
- hsa-miR-519c-3p
- hsa-miR-2113
- hsa-miR-4687-5p
- hsa-miR-373-3p
- hsa-miR-6779-3p
- hsa-miR-6818-5p
- hsa-miR-4777-5p
- hsa-miR-302e
- hsa-miR-577
- hsa-miR-548ao-5p
- hsa-miR-1301-5p
- hsa-miR-519b-3p
- hsa-miR-147a
- hsa-miR-520d-3p
- hsa-miR-129-1-3p
- hsa-miR-302d-3p
- hsa-miR-520a-3p
- hsa-miR-302c-3p
- hsa-miR-6832-3p
- hsa-miR-3115
- hsa-miR-520e-3p
- hsa-miR-6867-5p
- hsa-miR-5010-3p
- hsa-miR-302b-3p
- hsa-miR-520b-3p
- hsa-miR-302a-3p
- hsa-miR-654-3p
- hsa-miR-4699-5p
- hsa-miR-5585-5p
